myosin I binding
Mus musculus, Gene Ontology annotations

Binding to a class I myosin; myosin I heavy chains are single-headed, possess tails of various lengths, and do not self-associate into bipolar filaments.

Identifier: GO:0017024
Parent terms: is a myosin binding
Aspect: molecular function
Evidence codes: IEA electronic annotation; ISO sequence orthology

Genes annotated directly (1):
- Pycard (PYD and CARD domain containing): enables, IEA; ISO
